Slc35f3
Mus musculus, miEAA, miRTarBase mature

microRNAs (9):
mmu-miR-136-5p, mmu-miR-17-5p, mmu-miR-1843b-3p, mmu-miR-190a-5p, mmu-miR-19b-3p, mmu-miR-301b-3p, mmu-miR-362-5p, mmu-miR-5101, mmu-miR-758-3p
